# Golgi to plasma membrane transport

Organism: Schizosaccharomyces pombe
Source: Gene Ontology annotations
Aspect: biological process
Evidence codes: EXP inferred from experiment; IBA biological aspect of ancestor; IDA direct assay; IEA electronic annotation; IMP mutant phenotype; ISO sequence orthology

The directed movement of substances from the Golgi to the plasma membrane in transport vesicles that move from the trans-Golgi network to the plasma membrane. Golgi to plasma membrane transport precedes exocytosis.

Genes annotated directly (9):
- cfr1 (CHS5-like protein Cfr1): involved in, IDA PMID:27974503; IBA
- trs120 (TRAPP complex subunit Trs120): involved in, EXP PMID:27082518
- sec8 (exocyst complex subunit Exo4): involved in, IEA
- sec15 (exocyst complex subunit Sec15): involved in, IEA
- myo52 (myosin type V): involved in, EXP PMID:41335110
- ypt2 (GTPase Ypt2): involved in, ISO
- cdc42 (Rho family GTPase Cdc42): involved in, IMP PMID:23060961
- sro7 (Lgl family protein): involved in, ISO; IBA
- bch1 (ChAPs family protein): involved in, IDA PMID:27974503; IBA; IEA

Complexes and other annotated entities (1):
- Exomer complex: involved in, IDA PMID:27974503

Further genes annotated to more specific terms (7):
- apm1 (AP-1 complex subunit mu)
- gea1 (guanyl-nucleotide exchange factor)
- gpp74 (VPS74p family protein)
- grp1 (GRIP domain-containing protein)
- grp2 (Golgi GRIP domain protein Grp2)
- rga7 (Rho-type GTPase-activating protein Rga7)
- sec18 (secretory pathway protein Sec18)

Identifier: GO:0006893
Synonyms: Golgi to plasma membrane vesicle-mediated transport
Parent terms: is a post-Golgi vesicle-mediated transport; is a vesicle-mediated transport to the plasma membrane
Child terms with annotated genes: Golgi to plasma membrane protein transport (8)
